Organism: Caenorhabditis elegans
Source: WormBase anatomy annotations

Genes expressed here (44):
- tax-6 (Serine/threonine-protein phosphatase 2B catalytic subunit): WBPaper00005148
- exc-7 (RRM domain-containing protein): WBPaper00058767
- npr-17 (putative G-protein coupled receptor C06G4.5): WBPaper00049667 | enriched, WBPaper00061340; WBPaper00065841
- ceh-6 (Homeobox protein ceh-6): WBPaper00004617; WBPaper00060123 | enriched, WBPaper00061340; WBPaper00065841
- ugt-50 (Putative UDP-glucuronosyltransferase ugt-50;UDP-glucuronosyltransferase;glucuronosyltransferase): WBPaper00024994
- rig-6 (Contactin rig-6): WBPaper00033047
- gpa-18 (G Protein, Alpha subunit): WBPaper00060815
- che-1 (C2H2-type domain-containing protein;Transcription factor che-1): uncertain, WBPaper00005810
- nhr-67 (Nuclear hormone receptor family member nhr-67): WBPaper00035106
- eat-4 (Major facilitator superfamily (MFS) profile domain-containing protein;putative vesicular glutamate transporter eat-4): WBPaper00003349; WBPaper00044482; WBPaper00060815 | enriched, WBPaper00061340; WBPaper00065841
- mps-4 (MinK-related peptide, potassium channel accessory subunit protein 4): WBPaper00025063
- glr-4 (GLutamate Receptor family (AMPA)): WBPaper00004567; WBPaper00060815
- gcy-12 (Receptor-type guanylate cyclase gcy-12): WBPaper00048635
- rig-5 (Ig-like domain-containing protein): uncertain, WBPaper00033047
- unc-9 (Innexin;Innexin unc-9): WBPaper00034741
- rig-1 (neuRonal IGCAM): WBPaper00033047
- nlp-3 (Neuropeptide-Like Protein): WBPaper00056096
- wrk-1 (Ig-like domain-containing protein): WBPaper00033047
- ida-1 (Receptor-type tyrosine-protein phosphatase-like ida-1): WBPaper00004433 | enriched, WBPaper00061340
- efn-2 (Ephrin RBD domain-containing protein): WBPaper00044067
- dkf-2 (Serine/threonine-protein kinase dkf-2): WBPaper00035080
- pnc-1 (nicotinamidase): WBPaper00045161
- csk-1 (Serine-threonine/tyrosine-protein kinase catalytic domain-containing protein;Tyrosine-protein kinase csk-1): WBPaper00005681
- flr-4 (Serine/threonine-protein kinase flr-4): WBPaper00025117 | enriched, WBPaper00061340; WBPaper00065841
- unc-103 (Cyclic nucleotide-binding domain-containing protein;Potassium voltage-gated channel unc-103): WBPaper00027020 | enriched, WBPaper00061340
- unc-47 (Vesicular GABA transporter): uncertain, WBPaper00050266
- che-7 (Innexin): WBPaper00034741 | enriched, WBPaper00061340; WBPaper00065841
- dop-6 (G-protein coupled receptors family 1 profile domain-containing protein): WBPaper00050525; WBPaper00060815
- mgl-3 (G-protein coupled receptors family 3 profile domain-containing protein): WBPaper00060815 | enriched, WBPaper00065841
- cam-1 (Tyrosine-protein kinase receptor cam-1): WBPaper00003851
- npr-5 (G-protein coupled receptors family 1 profile domain-containing protein): WBPaper00033064
- lin-41 (Protein lin-41): WBPaper00061922
- nssp-62 (Neuropeptide-Like Protein): WBPaper00035424 | enriched, WBPaper00061340; WBPaper00065841
- src-1 (Tyrosine protein-kinase src-1): WBPaper00005681
- sre-4 (Serpentine Receptor, class E (Epsilon)): WBPaper00035424; WBPaper00053510 | enriched, WBPaper00061340; WBPaper00065841
- tyra-3 (G-protein coupled receptors family 1 profile domain-containing protein): WBPaper00038234 | enriched, WBPaper00065841
- flp-10 (FMRF-Like Peptide): WBPaper00024197
- flp-8 (FMRF-Like Peptide): WBPaper00024197; WBPaper00050713; WBPaper00060815 | enriched, WBPaper00065841
- npr-1 (Neuropeptide receptor npr-1): WBPaper00005512; WBPaper00033058; WBPaper00050713 | enriched, WBPaper00065841
- mbr-1 (Mblk-1-related factor 1): WBPaper00060815 | enriched, WBPaper00061340; WBPaper00065841
- ser-2 (G-protein coupled receptors family 1 profile domain-containing protein;Tyramine receptor Ser-2): WBPaper00006180
- dop-1 (Dopamine receptor 1): enriched, WBPaper00061340; WBPaper00065841 | uncertain, WBPaper00006389
- cylc-2 (Lipoprotein): WBPaper00035424
- flp-11 (SPLDEEDFAPESPLQ-amide): WBPaper00024197 | enriched, WBPaper00065841

Genes expressed here: WBPaper00060123 (15):
- ceh-100 (Homeobox domain-containing protein)
- ceh-18 (Homeobox protein ceh-18;POU domain protein)
- ceh-21 (Homeobox protein ceh-21)
- ceh-30 (Homeobox protein ceh-30)
- ceh-38 (Homeobox protein ceh-38;One cut domain family member)
- ceh-39 (Homeobox protein ceh-39)
- ceh-41 (Homeobox domain-containing protein)
- ceh-44 (Homeobox protein cut-like ceh-44)
- ceh-48 (One cut domain family member)
- ceh-54 (Homeobox domain-containing protein)
- ceh-58 (Homeobox domain-containing protein)
- ceh-74 (Homeobox domain-containing protein)
- ceh-82 (Homeobox domain-containing protein)
- ceh-88 (Homeobox domain-containing protein)
- ceh-89 (Homeodomain-only protein)

Genes expressed here: enriched, WBPaper00061340 (241):
acin-1, acr-12, acy-1, apt-9, arl-13, arl-3, asna-1, atgp-2, B0034.1, bbs-1, bbs-2, bbs-4, bbs-5, bbs-9, bkip-1, C03C10.5, C04A11.2, C08F1.8, C14A11.2, C15F1.2, C15H11.13, C17E4.1, C17E4.19, C17E4.2, C37H5.13,
C39D10.5, C42D4.18, C54H2.4, cah-1, cah-2, cah-4, cah-6, calf-1, casy-1, ccdc-149, ceh-57, che-11, che-13, che-2, cka-2, cla-1, cmd-1, cnd-1, cpna-5, cpr-3, cutl-15, dct-14, ddr-1, dmsr-4, drap-1,
dyf-1, dyf-17, dyf-5, dyf-7, E02A10.3, eat-16, egl-21, egl-46, F08C6.5, F10E7.9, F13E9.11, F15E6.5, F15G9.1, F15G9.5, F25E5.16, F31E3.2, F36H1.11, F38G1.3, F40A3.1, F40F9.3, F42A9.6, F42A9.9, F42E8.1, F44E2.10, F44E5.5,
F45C12.9, F47D12.3, F48E3.9, F49H12.4, F52B10.3, F53A9.6, F58G11.4, F59B10.2, fbxa-137, fbxb-77, fbxc-15, fbxc-20, flp-18, fmil-1, gcy-28, glb-13, glb-18, glb-2, glb-3, glna-3, gpc-2, gpr-158, grl-20, H35B03.1, his-35,
hmg-11, hsp-16.2, hsp-16.48, idpp-15, ift-20, ift-81, ifta-2, inpp-1, irld-27, irld-5, irld-7, jbts-14, jkk-1, jnk-1, K01A12.2, K07C11.10, K09F6.13, K11C4.2, K11H12.7, kcnl-2, kin-1, lact-1, lact-4, lad-2, lgc-4,
lin-5, lntl-1, M01D1.12, M60.6, maco-1, madf-4, marc-5, mcu-1, mfsd-6, mfsd-8.4, mks-3, mks-5, mks-6, mksr-1, mksr-2, mob-3, mpz-1, nhr-40, nlp-11, nphp-1, npr-19, npr-23, npr-25, nrsn-1, nssp-42,
nssp-60, nssp-78, nssp-79, oig-1, olrn-1, osm-1, osm-12, osm-5, osm-6, pcdr-1, pdfr-1, pgal-1, pghm-1, pqn-18, R02E12.5, R04E5.7, R05G6.10, R07A4.2, R07E5.17, rab-19, rab-28, rab-3, rbf-1, rep-1, ric-19,
rig-3, rimb-1, rpi-2, rsbp-1, sad-1, sbt-1, shk-1, slo-1, smvt-1, sng-1, snt-1, snt-3, snt-4, srg-31, srh-100, srh-28, srh-99, srw-113, sto-5, svh-5, syd-1, sym-3, T02G5.3, T04D3.5, T10B5.4,
taf-11.1, tag-180, talp-3, tax-4, tbc-18, tbc-7, tcab-1, tctn-1, tmem-107, tmem-231, toca-1, tpra-1, trx-1, ubc-17, ubh-2, unc-104, unc-41, unc-79, unc-83, W05H12.1, W06D11.3, Y106G6G.2, Y106G6G.4, Y17D7B.10, Y25C1A.2,
Y45G5AM.6, Y46D2A.1, Y47D9A.3, Y48G10A.6, Y54E10BL.3, Y54G2A.10, Y54G2A.26, Y57G11C.22, Y67A10A.7, Y73F8A.5, ZC443.4, zip-8, ZK287.1, ZK353.10, ZK54.3, ZK867.2

Genes expressed here: enriched, WBPaper00061340; WBPaper00065841 (48):
- AH9.4 (putative G-protein coupled receptor AH9.4)
- arrd-17 (Arrestin domain-containing protein 17)
- C35D10.12 (Methyltransferase type 11 domain-containing protein)
- C35E7.11 (Glutamic acid-rich protein-like)
- cal-8 (EF-hand domain-containing protein)
- egl-13 (HMG box domain-containing protein;Transcription factor egl-13)
- eva-1 (Protein eva-1;SUEL-type lectin domain-containing protein)
- F18E9.1 (ELM2 domain-containing protein)
- F20A1.4 (HMG box domain-containing protein)
- F21D5.9 (C2H2-type domain-containing protein)
- F47B10.8 (MARVEL domain-containing protein)
- F54F12.2 (DUF1980 domain-containing protein;PGG domain-containing protein)
- F58H1.7 (Prohormone-4)
- fbxb-53 (F-box associated domain-containing protein)
- flp-16 (GQTFVRF-amide)
- flp-21 (GLGPRPLRF-amide)
- flp-6 (QQDSEVEREMM)
- frpr-8 (G-protein coupled receptors family 1 profile domain-containing protein)
- glb-15 (Globin family profile domain-containing protein)
- glb-17 (Globin domain-containing protein)
- glb-6 (Globin-like protein 6)
- glb-7 (Globin domain-containing protein)
- glc-4 (Glutamate-gated ChLoride channel)
- gnrr-2 (G-protein coupled receptors family 1 profile domain-containing protein)
- hlh-17 (Helix-loop-helix protein 17)
- hlh-32 (BHLH domain-containing protein)
- kvs-1 (BTB domain-containing protein)
- M01H9.4 (Mediator of RNA polymerase II transcription subunit 7)
- mlc-6 (EF-hand domain-containing protein)
- nhr-158 (Nuclear Hormone Receptor family)
- npr-2 (G-protein coupled receptors family 1 profile domain-containing protein)
- npr-34 (G-protein coupled receptors family 1 profile domain-containing protein)
- nrx-1 (Neurexin-3-beta)
- nssp-29 (Toxin)
- nssp-37 (Neuropeptide-Like Protein)
- nssp-38 (DUF7773 domain-containing protein)
- nssp-51 (Neuropeptide-Like Protein)
- nssp-66 (uncharacterized protein)
- nssp-73 (Activin_recp domain-containing protein)
- R05G6.1 (Phospholipid scramblase)
- scd-2 (ALK tyrosine kinase receptor homolog scd-2)
- srv-24 (G-protein coupled receptors family 1 profile domain-containing protein)
- ssr-2 (Sperm-Specific family, class R)
- sulp-1 (STAS domain-containing protein)
- twk-16 (Potassium channel domain-containing protein)
- tyra-2 (Tyramine receptor tyra-2)
- zig-8 (Zwei Ig domain protein zig-8)
- ZK418.10 (NR LBD domain-containing protein)

Genes expressed here: enriched, WBPaper00065841 (138):
- acr-20 (AcetylCholine Receptor)
- agmo-1 (Alkylglycerol monooxygenase)
- ags-3 (Activator of G protein signaling;TPR_REGION domain-containing protein;Tetratricopeptide repeat protein 28)
- AH9.6 (uncharacterized protein)
- B0393.5 (Nidogen)
- best-22 (Bestrophin homolog;Bestrophin homolog 22)
- best-23 (Bestrophin homolog)
- C06G4.6 (uncharacterized protein)
- C09B7.4 (ncRNA)
- C12D8.9 (DUF3501 family protein)
- C14F11.7 (EB domain-containing protein)
- C25E10.17 (EB domain-containing protein;TIL domain-containing protein)
- C30G12.4 (uncharacterized protein)
- C34B4.3 (G_PROTEIN_RECEP_F1_2 domain-containing protein)
- C34F6.11 (MARVEL domain-containing protein)
- C37A5.11 (Very-long-chain 3-oxoacyl-CoA synthase)
- C56G2.4 (uncharacterized protein)
- cdc-5L (Cell division cycle 5-like protein)
- ceh-84 (Homeobox domain-containing protein)
- cest-16 (Carboxylesterase type B domain-containing protein)
- cht-5 (Glycoside hydrolase family 19 catalytic domain-containing protein)
- clec-180 (C-type lectin domain-containing protein 180)
- clec-92 (C-type lectin domain-containing protein)
- clh-2 (Chloride channel protein)
- col-166 (Nematode cuticle collagen N-terminal domain-containing protein)
- crb-1 (uncharacterized protein)
- D1014.2 (G-protein coupled receptors family 1 profile domain-containing protein)
- D2023.3 (C2 domain-containing protein)
- daf-37 (G-protein coupled receptor daf-37)
- daf-6 (SSD domain-containing protein)
- dct-12 (G_PROTEIN_RECEP_F1_2 domain-containing protein)
- dgk-3 (putative diacylglycerol kinase 3)
- dgk-5 (Diacylglycerol kinase;Putative diacylglycerol kinase K06A1.6)
- die-1 (C2H2-type domain-containing protein)
- droe-4 (dietary restriction over expressed)
- F09F9.5 (MARVEL domain-containing protein)
- F10C2.9 (ncRNA)
- F10D2.8 (Glucuronosyltransferase;glucuronosyltransferase)
- F13H6.5 (G-protein coupled receptors family 1 profile domain-containing protein)
- F20A1.2 (G-protein coupled receptors family 1 profile domain-containing protein)
- F26F2.4 (DUF305 domain-containing protein)
- F27C1.11 (Doublecortin domain-containing protein)
- F28F9.3 (Neuropeptide-Like Protein)
- F31B12.3 (uncharacterized protein)
- F40H3.6 (ncRNA)
- F46B6.9 (uncharacterized protein)
- F48C5.2 (Apple domain-containing protein)
- F57H12.5 (Tyrosine-protein phosphatase domain-containing protein)
- fkh-10 (Fork-head domain-containing protein)
- flp-32 (FMRF-Like Peptide)
- fmi-1 (Cadherin EGF LAG seven-pass G-type receptor fmi-1)
- frpr-14 (G-protein coupled receptors family 1 profile domain-containing protein)
- frpr-9 (G-protein coupled receptors family 1 profile domain-containing protein)
- gar-1 (G-protein coupled receptors family 1 profile domain-containing protein;putative muscarinic acetylcholine receptor gar-1)
- gcy-33 (Soluble guanylate cyclase gcy-33;guanylate cyclase)
- glb-12 (GLOBIN domain-containing protein)
- glb-28 (Globin domain-containing protein)
- glb-30 (Globin domain-containing protein)
- glb-4 (GLOBIN domain-containing protein)
- glb-8 (Globin domain-containing protein)
- glb-9 (Globin domain-containing protein;Globin-like protein 9)
- gtnt-1 (Glycosyltransferase family 92 protein)
- hlh-31 (BHLH domain-containing protein)
- hog-1 (HintN domain-containing protein)
- hrg-14 (MFS domain-containing protein)
- irk-3 (IRK_C domain-containing protein;Inward rectifier potassium channel C-terminal domain-containing protein)
- ist-1 (IRS-type PTB domain-containing protein)
- K01A6.6 (G_PROTEIN_RECEP_F1_2 domain-containing protein)
- K02E10.4 (uncharacterized protein)
- K06A4.2 (uncharacterized protein)
- K06H7.1 (uncharacterized protein)
- K09E2.1 (VWFA domain-containing protein)
- lgc-10 (Neur_chan_LBD domain-containing protein)
- lgc-40 (Ligand-Gated ion Channel)
- lgc-50 (Ligand-gated ion channel 50)
- linc-113 (ncRNA)
- linc-165 (ncRNA)
- linc-94 (ncRNA)
- lrch-1 (Calponin-homology (CH) domain-containing protein)
- M01H9.10 (PhoLip_ATPase_C domain-containing protein)
- mapk-15 (Mitogen-activated protein kinase 15)
- mocs-1 (Molybdenum cofactor sulfurase)
- nhr-139 (Nuclear receptor domain-containing protein)
- nhr-140 (Nuclear Hormone Receptor family)
- nhr-157 (Nuclear Hormone Receptor family)
- nhr-163 (Nuclear receptor domain-containing protein)
- nhr-186 (Nuclear Hormone Receptor family)
- nhr-30 (Nuclear Hormone Receptor family)
- nlp-101 (Neuropeptide-Like Protein)
- nlp-18 (Neuropeptide-Like Protein)
- nlp-21 (Neuropeptide-Like Protein)
- nlp-46 (Neuropeptide-Like Protein)
- nlp-47 (Neuropeptide-Like Protein)
- nlp-58 (Neuropeptide-Like Protein)
- nlp-7 (Neuropeptide-like protein 7)
- nlp-81 (Neuropeptide-Like Protein)
- npr-16 (G-protein coupled receptors family 1 profile domain-containing protein)
- npr-36 (G-protein coupled receptors family 1 profile domain-containing protein)
- nspf-3 (Nematode Specific Peptide family, group F)
- nspg-4 (DUF19 domain-containing protein)
- nssp-39 (Neuropeptide-Like Protein)
- nssp-46 (CaeNaCin (Caenorhabditis bacteriocin))
- nssp-64 (neuronal small secreted protein)
- nssp-77 (Neuropeptide-Like Protein)
- nssp-81 (neuronal small secreted protein)
- nssp-88 (Neuropeptide-Like Protein)
- ntc-1 (Nematocin)
- pcyt-2.2 (ethanolamine-phosphate cytidylyltransferase)
- pqn-10 (Prion-like-(Q/N-rich)-domain-bearing protein)
- R04A9.1 (Late nodulin)
- R07D5.2 (G-protein coupled receptors family 1 profile domain-containing protein)
- R11F4.2 (G-protein coupled receptors family 1 profile domain-containing protein)
- ser-7 (G-protein coupled receptors family 1 profile domain-containing protein)
- snt-6 (C2 domain-containing protein)
- srh-69 (Serpentine Receptor, class H)
- srsx-16 (G-protein coupled receptors family 1 profile domain-containing protein)
- srx-117 (7TM GPCR serpentine receptor class x (Srx) domain-containing protein)
- srx-123 (pseudo)
- srx-124 (pseudo)
- srxa-5 (G_PROTEIN_RECEP_F1_2 domain-containing protein)
- sshk-1 (ShKT domain-containing protein)
- syg-2 (Nephrin;Synaptogenesis protein syg-2)
- T22F7.3 (BPTI/Kunitz inhibitor domain-containing protein)
- T22F7.4 (DUF19 domain-containing protein)
- trx-3 (protein-disulfide reductase)
- ttr-49 (Transthyretin-like family protein)
- twk-11 (Potassium channel domain-containing protein)
- Y41C4A.1 (pseudo)
- Y41D4B.24 (G-protein coupled receptors family 1 profile domain-containing protein)
- Y42A5A.1 (Aminopeptidase)
- Y47D3B.3 (Abnormal cell migration protein 18-like fibronectin type I domain-containing protein)
- Y52B11A.4 (GTP-binding protein GEM)
- Y57A10C.8 (G-protein coupled receptors family 1 profile domain-containing protein)
- Y57A10C.9 (G_PROTEIN_RECEP_F1_2 domain-containing protein)
- Y73B6A.1 (Protein kinase domain-containing protein)
- Y73B6A.2 (pseudo)
- ZK353.4 (uncharacterized protein)
- ZK816.1 (DUF3301 domain-containing protein)

Structure: AUAL
Neuron, process runs with amphid processes but lacks cillialted ending
Identifier: WBbt:0003872
Parent terms: is a lateral ganglion left neuron; is a head neuron; is a AUA; is a embryonic cell
